myo-inositol transport (GO:0015798)
Mus musculus, miEAA, GO Annotations indirect mature

microRNAs (12):
- mmu-miR-1955-3p
- mmu-miR-26a-5p
- mmu-miR-3074-1-3p
- mmu-miR-3086-3p
- mmu-miR-3473c
- mmu-miR-370-3p
- mmu-miR-541-5p
- mmu-miR-683
- mmu-miR-714
- mmu-miR-743a-3p
- mmu-miR-743b-3p
- mmu-miR-758-3p
